Organism: Homo sapiens
Source: Harmonizome dataset TargetScan Predicted Conserved microRNA Targets
Set type: microRNA
Association: target gene-microRNA associations predicted using conserved miRNA seed sequences
Measurement: association by computational motif search

Genes (2647):
KCTD15 TAF4B BCL2L11 FANCM EPHA5 RAD54L SAMD8 NEDD9 TLCD5 ATAD1 DNAJC11 DNAJC18 STAMBPL1 TFAP2A CRABP2 CCDC59 HHIP TRRAP POU3F1 MSTN HS3ST3B1 AHSA2P CPOX POLK ZNF395
COPB1 POGLUT2 BOD1L1 NRG1 TET3 AXIN2 ADAMTS18 TMEM184A CYBRD1 SDK2 XPA CDK19 CDK13 SLC35B2 PFDN4 PLP1 TMEM216 LRPPRC KCNJ2 EHHADH RIMBP2 TMTC1 COL4A3 SIX2 CCDC18
HMCN1 MSX1 MEX3D BDP1 C2CD5 ABCB10 IARS2 ESCO2 RBL2 HPSE TGIF1 FAM13C SLC36A1 LPCAT4 SLC18A2 MPHOSPH9 LYSET IGIP FCHSD2 DOCK9 ZYG11B MAIP1 MRPL13 FZD10 DOCK2
MYADM KIAA0753 UHRF2 TCTN1 CEBPG CTNNA1 CMTM6 TMEM51 PTGDR POU3F2 ALG11 R3HDM2 TXNDC11 SSH2 SLC10A2 TMEM39A BTF3L4 NCEH1 ETV1 SLC39A12 PARD6B SUSD6 HMGN5 DCP1A MTA1
PNRC1 KIAA0408 KDM6A PPP4R3A UNC13A TBX18 TNRC6B CDH1 ESRRG PLAUR PIGN DMTF1 WNT11 HCN4 MEX3A UBLCP1 GDF10 RBM47 MSH2 GRIPAP1 SMPX SPRY2 ETFDH PCSK2 CYFIP1
SPATA18 MARK2 NCOA6 RASL11B SPTY2D1 PPP1R14C CHSY3 FOS ZFP14 USF3 CALHM2 MKRN2 KLF4 H3-5 MIX23 CAV1 WDFY4 ALKAL1 KCTD1 RP2 LANCL1 WNT5B SPIN1 KMT5C SLC38A4
SLC10A7 SURF4 SHE SHISA2 FBXW7 KIF20B NOTUM GOSR2 TPST1 SIK1 GRHL2 CACNA1G LRP11 POLR2A OVOL1 SORL1 PRG4 BMPR1A ACTN1 IPMK USP19 DRC11 YWHAB GADD45A LRP5
ZNF146 INO80 TNR CEBPB PHLDA1 RFX7 FEZF1 SUFU HDLBP ARL15 TFDP1 BTF3 UAP1 TMEM215 WRN WDR26 NPTX2 SLC43A3 G6PC1 ARPP21 SNX2 XKR9 PJA2 C1orf198 UCKL1
SOX3 MBNL1 TENT2 TENT4B ZNF280B GIN1 AMBN ANKIB1 RERG SLC9A2 PLCB3 COG2 TRMT5 DESI1 SLC12A5 SOCS1 ABHD13 EOGT SH3BP4 HOXC11 PTPN14 MTCH2 HES1 SERPINB2 SIPA1L2
HNRNPAB CARMIL2 FGFR1OP2 APBB1IP NDNF PWWP2A UBE2D3 COCH DAZAP2 ANKRD1 KCNH1 GALNT7 LOXL3 ADAMTS19 DYRK2 HIC2 B3GNT5 B3GNT2 WWC3 LATS1 ERLIN2 EIF4G2 SAV1 DIRAS2 TAOK3
ENOPH1 NXPH1 KATNB1 AKAP13 GRHL1 GRHL3 STK17B ENPP1 RCOR3 FOXQ1 KLF13 SLC35D3 SLC35D1 RHOBTB3 CD48 NUBPL MAPKAP1 NHLRC2 BRSK1 ARID4B SLAMF1 PDIK1L CCDC47 ABCA9 F5
PELI2 ZNF608 CSGALNACT2 PLEKHA8 TMOD1 ITGA1 ADRA2B ADGRL2 CHIC1 LYN PEX5L ZC3H6 NIPBL WFDC8 SRRM1 LYSMD3 LRRFIP1 LRRFIP2 PXT1 PUM1 STAG2 VASH2 VEGFA CTPS1 RECQL
RPS6KA5 TACC1 ADAMTSL3 EML5 LMO2 EDEM1 MITF THAP9 CHAMP1 BNIP2 USP28 SRSF4 PIGW HDX SMARCA1 MSX2 MEX3B ANLN PPP2R1A XRN1 SETX HNF1B CARMIL1 CCN1 TPP2
CADM2 PHF14 CEP170B PPP3CB CNR1 TRIM9 FERMT2 PCDH18 CDYL ABL2 TMEM209 IL22 STAT6 SKAP2 FRS3 PLEKHH2 CALD1 EFEMP1 ZNF644 NOLC1 GALR1 KCNIP1 BRINP3 NR2C2 SNX6
PEX13 RUNDC3B ACVR1C ADAMTS6 HNF4G GNAI3 PRRG1 FAR1 TLCD3B AASDHPPT PPM1E CARM1 USP7 CPEB3 VGF CPN1 WIF1 ANAPC7 ERO1A NID1 WAPL KIF3A C1orf94 MIA2 HEATR5A
LRRC49 TMEM109 TIMP3 PPFIBP1 GUCD1 VPS37A TCF12 PDE8A NPR3 TOMM20 BDNF TMC1 ZFP36L1 SLC44A4 DLL4 SHCBP1 SLC2A13 PPFIA1 EHD3 DIPK2A ASF1A SCG3 SLC5A7 HECA ABCC5
CCDC117 ERI1 ING3 PPIL4 GSE1 CNOT7 STK24 MPDZ SMC3 TSPAN9 JADE1 CPEB2 NUCKS1 MTM1 BCORL1 DENND1B DHH CSRNP2 CDH11 SMAD7 EBF3 TMEM108 NUFIP2 NFAT5 COL5A1
DIDO1 KLHL20 HOXB6 EXOC6 EPHB1 ATP1A1 PLK4 ANKRD12 ATP1B1 REPS1 YOD1 ENPEP SNX29 CUL5 MEX3C BAZ2B BARX1 ARHGAP18 PCMTD1 LIFR SPRY1 TNFRSF11B PTPN11 SH3KBP1 FAM91A1
LRP2BP ST6GAL2 MIDEAS AHCTF1 CNKSR2 ATOSB CCL20 HLTF ABHD17C RELCH ZNF654 TBCB MGAT5B XIAP LAMP2 CILK1 KDM5C SP4 APIP GABRA1 BCL7B RIPOR1 BICDL1 TNK2 RAB18
TSPOAP1 HMGXB4 MAL2 CAMK1 IPO11 TAOK1 ZRANB1 RHBDL2 PTPRA MAX SETDB2 SLC45A3 CDKN2C ORC4 DLK2 LAMA3 KDM4C CPEB4 ACOT13 PCDH19 ELN RORA NAV3 PACRGL ESCO1
RPRD1A MIPOL1 DNAJB4 RNF149 POPDC3 PSTPIP2 KAT2B POLR1B PBX3 MYO16 BRCA1 KLHL28 MKX OTUD6B FBXO8 TLX1 TTN LAMC1 GPR155 RPAP3 SCMH1 PPARG NAB2 GLS2 WDR82
ZCCHC2 BTAF1 MED13L PPP1R15B IRF2 ESM1 CLIP4 LZTS1 SAMD12 MSH3 TOR1AIP1 LSM12 PLEKHA3 SETBP1 MRGPRF KLHDC3 HOXA9 SLC23A2 LRP2 TAS2R20 NUP153 GLG1 ABTB2 ZBTB8A HDAC1
DENND4B TMEM101 FOXP1 REV3L RORB FZD2 ASH1L RAB8B SLC5A3 PTPN9 CDC25A TARDBP ETF1 PITX2 PPP4R4 CREB1 BMP6 PHYHIPL ELK4 NR2C1 FBXO3 GRIA2 YLPM1 OSBPL3 LMO1
TSGA10 SEPTIN9 GOSR1 DOT1L CTBS PEX1 SLF2 CENPP PLCB1 WIPF3 CDC42BPA INTS6L ACTL6A USP42 BCL11A ZNF652 WDR11 HSPA4L RABGEF1 ANTXR1 CBX7 CDH10 DYNC2LI1 ZNRF3 PTAR1
TWF1 ZFP36 TRAF3 FEM1C DHX35 CHD9 SLC44A1 TMEM128 SH3RF1 PGAP2 UST SLU7 RAP1GDS1 NFE2L1 SLC33A1 NEO1 STAM GAS1 SUMO2 HDGFL3 PCBP1 ST3GAL1 C21orf91 GPBP1L1 MCUR1
STK39 NOC3L CCER1 STAT5B CCDC179 CLDND1 PREP DORIP1 RNF115 EREG GNA13 PREPL HEMGN AGO4 AK3 ACKR4 ETS1 GET1 LHX1 ANKRD44 EVI5 ZBTB34 ZNF664 LRRTM3 PRXL2C
SERTAD2 NPHP4 SMARCA2 RABEP1 DVL1 ORC2 PPP1R16B BNC2 TUBGCP3 YPEL3 USP6 SAMD4B SYNCRIP LSM8 BTG3 MAML1 LIN7C MRAS TMEM67 AQP3 F2R FADS2 PRKRA TMX3 KIAA0825
RCC2 BIN3 HBEGF NEMF NOVA1 GNAQ RPL34 CEPT1 TOB1 RIPOR2 VEZT NPHP3 PTMA SIX3 KLHL32 SZRD1 SPSB1 RAB11FIP2 VBP1 PI4K2B SEMA3C TCF24 SERBP1 MPPED2 TMEM170B
PDK4 RGS4 SLC38A2 EPHA2 UBALD2 PTPN21 IL15 REST ZNF2 ARHGAP20 ARHGAP24 RNF141 BIVM ETV6 CEP57 EML6 LRCH2 GPR158 KITLG ATG2B WEE2 RRAGA ZSWIM6 TMCO6 DESI2
LDB2 USP1 OSR1 EPHA3 SPEF2 RELA TTC14 ZEB1 SFRP1 HOOK2 HDAC2 TOB2 MRPL44 VAPA AK9 CDH8 STARD13 TBCEL FSTL5 REEP5 EN2 SCIN POFUT4 ATP2A2 FBXL16
PBX4 TSHZ1 TRPC5OS CNN3 NT5DC3 APLN VANGL2 PTPRB DPP10 TBX5 CACNG2 FBXO22 POU2F1 TRMT13 MAGI3 ANO6 OTUD4 FOXN2 FAM76B CRNKL1 MAP3K20 NFKB1 RECK ALG9 PDCD4
PLOD2 ATL2 AP4E1 HMMR XPOT EN1 FLT1 INTS9 CLCN2 CEP55 PLEKHM1 NUDT11 EFTUD2 ADAMTSL1 UBE2F ATP1B3 GAN N4BP2 NEXN FGFRL1 CREB3L4 METAP1 MRPS35 MGA AMMECR1
SRSF10 TUT4 MAPK9 GEM RPGRIP1L KDM7A TRERF1 BRD1 EDNRA ACBD5 CAV2 NPAS2 FSTL1 EPN2 IL17A CORIN BRAP NFRKB MYRIP ADAMTS16 CTIF FGF9 GAD2 MAP2K4 PRKAA1
GPR75-ASB3 ATP8B2 RTN4R ROBO2 FBXO4 EFNA2 FDX1 ACVR1B MTBP IL22RA2 E2F7 WIPI1 NEMP1 TXLNG LRP1B SEMA3A PRR11 MYO6 PPM1B POU2F3 ASB3 CEP85L ITGAV ADPGK OCA2
NECTIN1 MAP4 TEX15 CSRNP3 NRARP SALL1 TMEM150A TAF4 SHMT1 TMPRSS13 KCTD5 RHOH DNAAF9 HMGN2 TUB SCAF8 KCNMB2 CTHRC1 POM121C ZCCHC8 ENPP2 TLE3 ENY2 DNMBP DPY19L1
TOP1 NEDD4 PANK4 BTBD7 CKS1B SLC17A5 FKBP14 NTN4 GDAP2 FBXL20 CBX3 PHAF1 CUX1 FADS3 NEURL1B CLCA2 PTBP1 FAM117B OTOGL NUDT21 ELMOD1 MAP3K2 FST HMGN4 DBF4
SENP3 ARSJ OLIG3 CPT1A IDH1 VCPKMT MYT1L SNRPF SMCHD1 CREB3L1 ARFIP1 SLC35A5 KDR TRPC1 ITGA2 ABLIM2 USP9Y DENND10 NLGN4Y CYP26B1 NEDD1 POM121 KRT5 PAG1 FAM53C
ANGPTL1 NRG2 ACADL RHOB GRM8 MAP3K1 SENP5 BIRC6 LMO7 ZDHHC7 ATPSCKMT ADAMTS1 ADAMTS2 ARHGEF7 ARID3A SMOC1 MBNL2 PTPRJ TVP23C WIPF1 SEMA4C SELENOT TMEM168 LIF CCP110
SLC17A8 NIT1 ACVR1 TRAPPC13 PIK3C2B KCNH3 POLI GALNT2 EIF2S1 DZIP1 VEGFC MLF1 DR1 ANKRD17 SLC20A2 CFAP20 LRRC55 GJB3 EDEM3 MTDH SLC6A6 RAD23A COL4A4 SMOC2 DNAJC2
PKNOX1 ATP13A3 DIPK2B TMEM38B GLI3 PCK1 ARHGAP19 PMP22 SLC2A2 DPP9 SEC62 RAPGEF1 SEL1L3 TMEM33 SMIM17 ARL13B MDGA2 NTF3 ZFP91 CALB1 SHISA9 UBE3C TBC1D15 AHR ESYT2
TM7SF3 AMMECR1L ARHGAP28 NUP160 POLDIP2 MOXD1 TFDP2 SETD1B MSRB3 CEBPD TPR MCMBP DCLRE1A SLC37A3 UBE2B GABPA BACH2 HDIP1 TIAM1 ASF1B YES1 SOX8 AKAP9 CHODL ICE1
UBXN7 DMXL2 KL HNRNPDL USP48 SPCS3 SEC63 RNF144B PANK3 NHLH2 FAM76A PRUNE2 DCLK1 TTBK2 CDC42SE2 UQCRB PTPN2 IFT54 SUCO LARP1 PCDH8 PRTG CEP20 LCORL LIX1L
NBEA CRTC3 FHIP2A PTPRG KIT TMEM237 MTMR9 NINL NCAPD2 MAGI1 OCLN ACSL1 CLDN11 PTPN13 CLINT1 FOXF1 NOTCH1 IRAK1BP1 ATP10B RPAIN TP63 MAD2L1 SIAH1 RAB5A BAIAP2L1
MAP3K13 DNAJC19 ARHGAP42 AKIRIN1 ZKSCAN8 FZD3 SLITRK5 USP32 SPTLC1 ATP6V1C2 TCF3 ALDH1A3 TENM3 PALS2 NRXN1 TMEM129 ZBTB39 TGFBR2 SMCR8 HERPUD2 GPR137B SLC35G1 FNBP4 TRANK1 FRAS1
ZDBF2 TRIO GTF3C3 CAPN15 PRKCI ERRFI1 ADGRB3 LRRCC1 ZNF684 GAPT CSGALNACT1 MEGF10 SMU1 CA5B TBCCD1 TMEM201 C18orf63 CALCRL RSBN1 DNAJC27 UTP11 FZD1 DLG2 UBIAD1 NOS1
LONP2 FAF2 HNRNPH3 IKZF3 DAAM2 GLIS1 IGF2BP3 MACIR ATXN1 ZDHHC8 CELF2 CDH5 FLT3 FOXL1 ID3 SLC2A3 CWC22 PIM1 PTPN12 DCC TYMS DLX1 SPRED2 BCOR NREP
DNMT1 PDXDC1 KLF2 HDAC8 LMNB2 ZHX2 DNAJC25 DLG5 LAMP3 RASSF5 PARD6G ZNF345 PARP12 NAA16 DICER1 NCBP2 EP400 SLC25A3 LRRC8B HHEX SUB1 C3orf80 PALLD PRRC2C BEND4
ODC1 ILF3 TSPAN13 PXYLP1 VAV3 PRDM4 VANGL1 XPC DACT1 HTR2A TAF5 UCHL5 EYA4 RHEB LHX6 ITPRIPL2 CHD6 ATPAF2 TMF1 TNFSF15 SYDE2 ARK2N SOX7 SRSF6 ELAVL4
NAMPT UACA STIL TAF8 DPY19L3 C9orf40 SEMA4D TTC28 FRYL CDCA7 LIMCH1 FAM222A PIK3IP1 SHOX2 IGSF11 ST18 R3HDM1 KMT5A TMEM132C SLC39A10 U2SURP CRY2 TNFAIP3 KTN1 LRCH1
C5orf63 SMARCAD1 U2AF2 CCNT2 CFTR THG1L RGMB UFL1 ZFHX4 PATL1 TMEM138 RAB22A HEG1 GOLM2 DLL1 MECOM H3-3B SULF1 MANSC1 C5orf15 REV1 RAC3 MSI1 GLIS3 ERP44
WRNIP1 PSIP1 OTULINL EHBP1 MLLT10 E2F4 NRF1 ING1 MCF2L2 BCL10 SF3A3 ID2 COL13A1 ABCA8 DUSP5 SLC38A3 SMIM15 TEAD1 CRACD ALMS1 SH3BGRL TLL1 CNOT12 ERICH3 LDLR
FBXO30 PTPRZ1 ARMCX2 GXYLT1 MXD4 SLC71A2 PDE10A ASCL1 MAFF UGGT1 ATP2A3 FABP2 EFNA4 WTAP ATP8A1 PPARGC1B NANOS1 PLAGL2 NETO1 MED27 MLLT1 CALCB SCN7A PPM1F FAM133B
CNTN4 UBE2E1 CYCS AKNA MRTFB PDE4B PRKAR2B SYT7 LMX1B C8orf34 YWHAQ ZC3H12B MYCBP2 APAF1 MCTS1 DMD RPIA CYP20A1 COL12A1 SETD1A IFT57 SLC22A7 SP3 USP13 RAB21
CEP152 KBTBD6 GLCE RYBP PDIA4 COQ10A ELAC1 SLX4 PTGFRN BRSK2 PPM1L TRIP10 RBPMS KCNQ5 PLEKHA2 PIM3 BEND3 BEAN1 UBE2J2 ZDHHC20 NPTN RHOT1 CPM IPO8 RCC1
NCKAP1 PPP6R3 CREB5 MAP4K5 SNAI2 ANK3 SPAG9 CPSF7 PTGER2 DRAM1 EFNA1 SLC16A9 ARK2C PLEKHA1 MTFR1L GOLPH3 HSBP1 SHPRH DUSP1 DIP2A VCAN ITGA9 NSD2 MXRA7 RELN
COPS2 ZCCHC10 SH2D4B GOLPH3L GRK2 ARFGEF3 LRATD2 ZFP64 MYLIP ABHD5 VTCN1 TFCP2 IQSEC1 SLIT1 TET1 CTTN POFUT3 SLC22A3 BMP2 RNF2 MON2 USP53 FGFR4 TMEM198 PPP3R1
CPED1 ESPL1 PPP2R5E LTBP4 PAK4 GRB7 ARHGEF33 CNOT3 THBS1 SHROOM4 CCNL1 N4BP2L2 ACTR3B SLC25A32 SCUBE2 BCLAF3 HNRNPK MFHAS1 CNPY2 FAM120C A1CF ICAM5 GRM2 SMCO1 EMCN
ANKRD40 TENM2 PLPP3 GABRA4 TES PRMT3 ZBTB2 FMNL1 ZNF740 AKAP5 CPNE1 RAB11FIP1 FCGR2B RASAL2 PAPOLA USP44 ABCC12 CASZ1 HTRA2 CRAMP1 SHISAL1 RNF126 WDR43 KLF6 QSOX2
GATAD2A BRD3 RAP1A TMCC1 FBXO32 IMPACT ZNF217 TSN AGPAT2 COPB2 HMGA2 APPBP2 PRDM13 CDC73 PLSCR4 CXCL1 NOL4 TMEM100 PRMT1 GSPT1 KCNG3 SMARCA4 CNTFR HSDL2 SAMD10
PBRM1 TOX3 SLC2A1 PAN2 CADM4 GJC1 SMARCC2 CTXN2 PTPN20 STT3A KIAA1549 IER5L AGO1 MRGBP GOLIM4 ANKRD11 CXCL2 ACTBL2 MED14 COL8A2 PDE7B MREG SUV39H2 EMSY TMEM229A
PWWP3B HOXC8 ZNF770 MYT1 DLGAP2 ABI1 BACC1 NCOA3 ANKRD50 EPHA4 LRP8 CDCA7L FRS2 CDON ARMCX5 CDC14B MAP4K3 PPP5C ADCYAP1 RXRA CHD7 LEMD3 SINHCAF RWDD4 FOSL1
GPCPD1 TMOD2 NCOA1 BLTP2 GRIA4 AEBP2 SLAIN2 CEP70 PLXND1 LRIG3 LCOR TP53 RAB3IP HIPK3 NUDCD1 TJP1 CXCL3 CXCL5 SON CPNE8 ANKRD27 C1orf52 PARP8 RNF13 VPS4B
CPNE4 ARPC3 SMC2 BMPR2 TRIOBP TMEM260 ASB7 BTG2 POC1B KRIT1 RBM24 PDZRN4 HNRNPU TSKU CMTM3 CLK2 RBM12B SLC35E3 ARL4C ENGASE SGTB ATF1 HAS3 CYLD THRAP3
KIAA1671 NDST3 RNF14 IGFBPL1 CADPS ERBB3 SULT4A1 SMARCA5 MLX MGAT4A SRBD1 NR1D2 SYT1 EPB41L5 SLITRK2 THRA PCDH10 TCEA1 COIL MACROH2A1 ARHGEF2 PPEF2 ZNF532 NPAS3 TRPM8
PTBP3 SOBP TMED10 TTC3 ZFP36L2 RAB20 C12orf75 SLC39A7 ZNF184 SNX4 UNC13C AIG1 SCN2A RAB9A MEGF9 BIK HAPLN3 NFATC3 HNRNPLL SLC41A1 UNC80 ZBTB21 YIPF5 ITCH GJB6
TNKS2 MAPK1IP1L SERINC5 KIF21A RGS19 IGFBP1 CCDC6 NEDD4L ACADM ACTR2 SIRT1 USF2 C11orf58 ZEB2 CROCC ATP11C KMT2D RHOBTB2 HIVEP2 SMC6 GPSM2 F3 KAT6A PCDHGA8 PCDHGA2
PCDHGA3 PCDHGA1 PCDHGA6 PCDHGA7 PCDHGA4 PCDHGA5 MAPKBP1 KLHL1 RAD51AP1 PTTG1IP ARHGAP21 PCDHGB2 PCDHGB1 PCDHGB7 PCDHGB6 PCDHGB5 PCDHGB4 IREB2 PDGFRL PORCN DNAJB1 INPP5A JAM3 GRM4 RBFOX2
PCDHGA11 PCDHGA12 YWHAZ PCDHGB3 DYRK1A SLC26A2 PCDHGA10 BCL9L PRKCA MYH10 LRRC73 PCDHGC3 PCDHGC4 PCDHGC5 PCDHGA9 GLDC ZFHX3 TEAD3 PPP1R14B NUS1 TNFRSF25 CBX6 DSCC1 JCAD TBC1D2B
ACKR3 CIAO1 RRAS2 ADRA1A DNAJB5 CALHM5 DENND6A SLC44A5 LFNG AP1M2 ATXN7L2 WDR89 NECAB1 ENPP4 EIF2AK3 PTPRR B4GALT6 SLC12A2 TCF20 SLC35A3 SLC60A1 ARMC8 MOSPD1 SEMA4B MYH9
PDE4A TMOD3 GARRE1 RBM25 SYNE2 YAF2 SLITRK3 LDLRAD4 ST8SIA4 NKD1 PKN2 RPS6KA3 G2E3 RNF44 DSTYK PSD3 ZZZ3 TBP ITPR1 PNPLA4 LDB3 DIP2C EFCAB14 OSTM1 SCN9A
CAMTA1 ACOX1 GABPB1 LUZP2 MED13 GOLGA3 SRSF2 CDK4 HAPLN1 C1QL3 SOCS3 HS2ST1 NKAIN1 LMX1A RAB6A TMEM185B POGZ B4GALNT1 PLEKHF2 C6orf132 UGDH RNF122 AP2B1 PCDH17 ANP32E
RASGRP3 EEA1 ADGRA2 ESRP1 CUX2 DEK ZMYND11 CANX MME PHF21B SYTL5 PTPN5 RALB TSC1 SGMS2 EMC8 NR4A2 SP6 PRDM16 GNPNAT1 RPS6KA4 HAUS6 ZNF805 EPC2 TXNDC9
SPOPL BCAP29 ELAVL1 RAB11FIP3 PCBP2 ST3GAL4 METTL9 MKLN1 STRN3 CMIP TMEM106B TRPC5 CNEP1R1 VAV2 RNASEH2B BRWD3 KLF3 FHDC1 WDFY2 ZFYVE16 NALF1 C17orf58 GABBR2 CCPG1 NYAP2
AKAP6 TANC1 MIER1 ARID2 BAZ2A ZMYND8 NLK STIMATE SLC1A3 SYNGAP1 CHMP1B RIN2 NADK2 FBN1 CRKL EPHA10 ABL1 IL20RA SCML1 AP3M1 MAN1A2 ZC3H18 LMNA VCF1 VPS50
FAM169A GPT2 RASSF8 SBF2 C1D RET GABRA5 GGCX KLF11 KDM1B CCDC71 KLHL15 NCKAP5L MTUS2 NRIP1 PROSER1 CLIC5 KCNK1 MET QSER1 HECW2 TMEM167B PCGF3 ZBTB44 USP24
RBM12 MBD2 NXPE3 CXCL11 FAM171A1 CAPN1 ACSS1 PCSK6 NCOA7 SCN1A ELAPOR1 BMAL1 CEBPA GABRB3 TMEM132B H2AZ2 PCGF2 EIF5B OLFM3 GLUD1 ADK MORF4L2 CCND1 RAB3GAP1 DHX40
ITGB3 PHF8 CTBP2 ZNF362 EGLN1 CDCP1 NABP1 TNFAIP2 SLC15A2 SLC60A2 KDELR1 ZZEF1 SLC11A2 PKHD1 TRMT9B COMMD6 SEC61A2 YBX2 CHST15 ANP32A PHF2 KLHL5 SYNE3 DAPK1 WDR77
GNPTAB PURB STAG1 NCS1 GRM5 MYO9B UPP2 RNF38 CLCN4 UBE2I ALCAM PAIP2B CORO1C ZNF800 CDC123 HEATR1 INHBB PLEKHG5 ELAVL2 ARHGAP5 TOX EGF ESRP2 FAM133A ASB8
ZMYM3 ADPRHL1 MAGT1 UTY DMRTA2 CDCA4 WDR44 TSPAN18 B4GALT3 CDH2 SREK1IP1 DBT EFNB2 BEGAIN MFSD6 GLYR1 SOX21 CXCL14 RING1 TOX2 GPM6A UNC5D FAM241A CD24 HELZ
SORCS1 APBB2 ARHGAP29 WDR76 CELSR1 EIF2S3 SPTSSA TCAIM TMEM123 ACVRL1 SNX9 ANKRD23 ELL SPOCK1 ELF2 SPCS2 PTPDC1 CTDSPL2 EFNB1 CALM1 WNT4 ADCY6 CYTH3 DDA1 WWP1
GLUL SSR3 DCLK2 ZFTA ZNRF1 APC ANGEL2 ARL6IP5 MAPK8IP2 EIF3J NEUROD1 ZBTB38 CHL1 ERMP1 IDE ELOC CAVIN1 LPCAT1 INSYN2A SLC6A14 OTUD7B CTNND1 GPD2 GK LEP
BACH1 TPM3 PLAG1 PAX6 SLC25A43 PRMT6 ERBB4 DNMT3B APOLD1 CDS1 CCDC43 ADRB1 RIC1 YPEL1 PPP1R13B AZIN1 MAML3 PKIA TM9SF3 CASK INTS2 NAPB SFXN5 RAB14 TNRC6C
SOX4 RNF11 AFDN ARL5B GATA6 SATB1 BMPR1B ATP7A TPD52L2 LRRC4 RBM20 TRPM7 DPH6 WAC EIF1AX FN1 MARCKSL1 MRE11 GUF1 ICE2 MAK16 IVNS1ABP MOB3B SART3 ARID1B
LTN1 RBM23 MAPK1 TADA2B RBFOX1 PALM2AKAP2 ICMT KPNA3 EPDR1 GHR TAFA4 ARL6IP6 CELSR3 CAMK2N2 SLC25A25 AGFG2 DAB2IP TJP2 TMEM240 ARHGEF1 LSM14A SYNJ1 NEXMIF CUL3 NHSL1
ZNF609 PCNX1 ASXL1 EGR3 OGT KCTD20 TMEM50B NAA25 SRRM4 THAP12 CALML4 KCNH8 MSANTD4 CNST FAM110B GNAZ URB1 JDP2 FGFR3 LASP1 RAB9B RIMOC1 RUNX1 NAV1 PPM1D
PPM1A EXPH5 PHTF2 XKR4 PDS5A PDS5B FMR1 RGS5 FCHO2 ARL2BP HOOK3 FOXP2 FZD4 RHPN2 SNX1 GCSH HPCAL4 CDH3 ZBTB18 BAK1 JADE2 PRRC2B PDE4D TRAK2 CXADR
ZNF148 MBOAT1 BAG4 CELSR2 FOXO4 HUNK MAP2K7 ATG4C LARP4B GPRIN3 MEF2A FGD1 SH3PXD2A ANKRD28 CNOT6 ARX CRTAP PDSS2 ABLIM3 HOXA3 PDGFC MATCAP2 LIN28A PDE8B NCBP3
TUSC1 PRICKLE1 CELF5 PLCXD3 ENKUR EMB ZC3H12C UBTF SPRED1 WDR48 CCN3 RREB1 STARD4 SGIP1 ARL4D IGF2BP1 KLHL24 ZNF451 FGD4 CCNG1 SNRK TLCD4 YTHDF1 KAT6B ACSL4
EPHA7 SH3GLB1 CLSPN EMP2 SKP1 ETS2 DSEL VPS37B ANKRD45 SENP7 GID4 OSBPL6 SEC23IP PRR3 TNPO1 NRCAM KATNBL1 KLHL8 ABCG2 TMEM154 SPIN4 TFCP2L1 MED4 MMP24 AGFG1
NOTCH2NLA NUDT12 SREBF2 ZNF618 UBE2H RNF166 CNTNAP2 CRTC1 DIP2B ZNF831 ARL1 TMEM135 MRPL42 ACAP2 EYA3 EPHB2 RAPGEFL1 SLC30A8 FAM131B SBNO1 MBLAC2 SLC6A8 IRF1 TAB3 TMCO1
PDE12 ZMYM2 S1PR3 TIA1 VPS13C CBLL1 IFFO2 CNTD1 DCAF8 FAM8A1 WASHC4 CDIN1 TTC33 NR2F2 NKX2-8 PLAAT3 STX3 MID2 TMTC3 ENAH STAM2 NR3C1 GOLGA1 UBN2 GAB1
BCR AFF1 USP54 NUDT4 CSMD1 CPNE3 THAP2 EGFLAM ARID4A TMLHE ANKS1B NFYB STAT5A ISY1 KPNA6 NHS IGDCC3 CCNY GALNT1 CLCN5 SENP1 EIF5 RCOR1 RBMS2 PCMTD2
COMMD2 SRD5A3 KCNA1 SLC38A1 PLD1 DDHD1 ZNF292 SAR1A GREM2 LARP4 DOCK4 CELF1 ARID3B SEZ6L PTCH1 NKAIN2 DCX HK2 RNF125 HTR1F RPS6KB1 ZMIZ1 MAP3K3 CCDC71L SCAI
RPS6KA6 PAX7 ATXN7L1 NAB1 MYCBP RC3H1 EXD2 RICTOR CHURC1 PEAK1 FGF14 TAFA5 MAST3 FGF7 ZNF236 CABLES1 PACS2 SMAP1 TRIM33 STK17A NCALD DTX4 THSD7A DDX3Y NEBL
MYO5A PDK3 GPC6 SPAST PHF20 RIC8B UBL3 ZNRF2 ANKRD6 ZFAND5 FAXC SH3RF3 MBTPS2 ARHGEF12 DCUN1D2 TPD52 HSPA12A SPPL3 BCL2 SREK1 TAPT1 ZNF704 CPD IPO5 CD302
DHTKD1 SMAD4 LY75-CD302 DACH1 RBM18 MBNL3 PAN3 ZDHHC21 MXI1 UBE2L3 RTN4RL1 HNRNPUL1 MAFG PRKX OSBPL8 LMO3 QKI MCFD2 EAF1 BCL2L2 SECISBP2L FOXO3 MMP19 TCF4 SHB
ATG13 SPRY4 ZDHHC18 PTEN ZIC4 IGF1R PELI1 MTF1 BRIP1 THRB ERG CREB3L2 DCAF5 NEK7 MYNN MYO10 MTURN MFAP3L DTX3L ASPH FKTN BICD2 SCAMP1 PHIP DSC3
CTTNBP2NL NOL4L SLITRK4 LPP TSHZ2 VEZF1 DIXDC1 LIX1 SAMD4A SSX2IP CAMK2A IPO7 SERTM1 HIPK1 TBC1D22B FLI1 CACNA1B MTSS2 TGFBR3 PRRG4 LGSN SYT14 CCND2 CDC42EP3 SGPL1
STXBP5L CCDC50 TENM1 STX7 HYCC2 ATP9A RAB11A FBXO28 DDX3X KIF5C PRRC1 LPCAT2 STIM2 KLHL3 ARHGAP26 RUNX1T1 ACVR2B FOXO1 TMEM132E-DT CLASP1 DGKB RRP15 ADAT2 STX6 ZNF518B
KALRN HLF ZMAT3 ATP2B4 CREBRF SORBS2 USP9X ONECUT2 SLC24A4 REEP3 SHISA6 SNX13 LUZP1 ATXN7 MAF SELENON PAPOLG RLIM NFIB NFIA ZNF516 PLA2G12A PHC3 ARL11 TULP4
MXD1 PRICKLE2 SOCS4 PDCD6IP ARB2A USP31 BICRAL GABRB2 HCFC2 BLOC1S6 RHBDD1 TMED5 HIPK2 EBF1 IKZF4 RSKR PTGER3 LRRC2 INO80D YIPF6 CALU CHST11 ENTPD7 KPNA4 NAP1L1
STRN SDC2 SPON1 HYCC1 SEPSECS SYNJ2BP TANC2 KLF12 PTP4A1 ESR1 SLC7A11 RAB6B BPNT2 FUT9 RBM33 IKZF1 LONRF2 SOX11 CBFB DNAL1 AGPS DELE1 ANOS1 ZNF512B PPP1CB
PPP3CA ELAPOR2 SAMD5 DYNC1LI2 LMTK2 ANKRD13C ST8SIA1 FGF2 PRKAA2 PCDH7 LYRM2 WWC2 TMEM64 C5orf24 SV2B HDAC4 EFR3A SNTB2 CNP FBXO33 IKZF2 RASSF2 LMLN SLC2A12 C11orf87
MFAP3 CCDC88A HSDL1 USP46 MAOA TIPRL PAFAH1B2 GSK3B CBR4 LGALS8 GNG12 SH3BGRL2 ATXN3 PPARGC1A TOR1AIP2 RAG1 KCTD10 SP1 CACNB4 UBE2W LRRC58 CCSER2 CREBZF IL1R1 ST6GALNAC3
MYLK4 ANTXR2 NEGR1 KIAA1549L KCNA6 SLITRK1 FRMPD4 PCBD2 DGKE TBC1D30 CLMN SRCIN1 AMER1 FAM168B EPB41L4B GRK3 KPNA1 SLC7A2 ANKH EXOC5 MACC1 TP53INP1 C6orf120 LPGAT1 BCAT1
CPSF6 ZDHHC2 TENT5A SRSF3 ZBTB10 CERT1 RBMS3 UNC5C KLHL18 RAPGEF6 KCMF1 VPS53 PPP1R12A MMP16 GRM1 NPTX1 TASOR PCGF5 UHMK1 NTRK2 KLHL31 LRRC8C

Gene list: hsa-miR-3163
Link: http://www.targetscan.org/cgi-bin/targetscan/vert_70/targetscan.cgi?mirg=hsa-miR-3163
